aromatic amino acid biosynthetic process
Aspergillus nidulans FGSC A4, Gene Ontology annotations

The chemical reactions and pathways resulting in the formation of an amino acid whose structure includes an aromatic ring.

Identifier: GO:0009073
Synonyms: aromatic amino acid family anabolism; aromatic amino acid family biosynthesis; aromatic amino acid family formation; aromatic amino acid family synthesis
Parent terms: is a aromatic amino acid metabolic process; is a carboxylic acid biosynthetic process
Child terms with annotated genes: L-histidine biosynthetic process (8); L-tryptophan biosynthetic process (6); L-tyrosine biosynthetic process (2); 4-aminobenzoate biosynthetic process (1); L-phenylalanine biosynthetic process (2)
Aspect: biological process
Evidence codes: IBA biological aspect of ancestor; IEA electronic annotation; IMP mutant phenotype

Genes annotated directly (5):
- ANIA_06866 (chorismate mutase ARO7): involved in, IBA; IEA | acts upstream of or within, IMP PMID:12589442
- ANIA_01899 (protein hpdA): acts upstream of or within, IMP PMID:16896227
- ANIA_05731 (bifunctional chorismate synthase/riboflavin reductase): involved in, IBA; IEA
- ANIA_00354 (3-deoxy-7-phosphoheptulonate synthase aroG): involved in, IBA; IEA
- ANIA_05701 (3-deoxy-7-phosphoheptulonate synthase aroF): involved in, IBA; IEA

Genes annotated directly: involved in, IEA (5):
aromA, ANIA_11135, ANIA_06403, ANIA_01673, ANIA_05959

Further genes annotated to more specific terms (14):
- ANIA_00717 (histidinol-phosphate transaminase)
- trpE (anthranilate synthase TRP2)
- ANIA_00797 (trifunctional histidinol dehydrogenase/phosphoribosyl-AMP cyclohydrolase/phosphoribosyl-ATP diphosphatase)
- his3 (imidazoleglycerol-phosphate dehydratase HIS3)
- trpC (bifunctional anthranilate synthase/indole-3-glycerol-phosphate synthase)
- trpB (tryptophan synthase TRP5)
- hisHF
- ANIA_03634 (anthranilate phosphoribosyltransferase)
- ANIA_03748 (ATP phosphoribosyltransferase)
- pabaA
- ANIA_02293 (1-(5-phosphoribosyl)-5- ((5-phosphoribosylamino)methylideneamino)imidazole-4-carboxamide isomerase HIS6)
- ANIA_02723 (histidinol dehydrogenase family protein)
- ANIA_07044 (histidinol-phosphatase)
- ANIA_05444 (tryptophan synthase)
